Gene list: mir20a
Species: Homo sapiens
Database: Harmonizome dataset GeneRIF Biological Term Annotations
Description: microRNA 20a. microRNAs (miRNAs) are short (20-24 nt) non-coding RNAs that are involved in post-transcriptional regulation of gene expression in multicellular organisms by affecting both the stability and translation of mRNAs. miRNAs are transcribed by RNA polymerase II as part of capped and polyadenylated primary transcripts (pri-miRNAs) that can be either protein-coding or non-coding. The primary transcript is cleaved by the Drosha ribonuclease III enzyme to produce an approximately 70-nt stem-loop precursor miRNA (pre-miRNA), which is further cleaved by the cytoplasmic Dicer ribonuclease to generate the mature miRNA and antisense miRNA star (miRNA*) products. The mature miRNA is incorporated into a RNA-induced silencing complex (RISC), which recognizes target mRNAs through imperfect base pairing with the miRNA and most commonly results in translational inhibition or destabilization of the target mRNA. The RefSeq represents the predicted microRNA stem-loop. [provided by RefSeq, Sep 2009] (NCBI Entrez Gene Database, 406982)
Set type: biological term
Association: gene-biological term associations from literature-supported statements describing functions of genes
Measurement: association by literature curation

Genes (32):
- MIRLET7A1 (microRNA let-7a-1)
- MIR29C (microRNA 29c)
- MIR25 (microRNA 25)
- EP300 (EP300 lysine acetyltransferase)
- VEGFA (vascular endothelial growth factor A)
- MAPK14 (mitogen-activated protein kinase 14)
- EGR2 (early growth response 2)
- E2F2 (E2F transcription factor 2)
- MIR20B (microRNA 20b)
- MIR19B1 (microRNA 19b-1)
- MAP3K5 (mitogen-activated protein kinase kinase kinase 5)
- E2F1 (E2F transcription factor 1)
- MAP2K3 (mitogen-activated protein kinase kinase 3)
- MIR155 (microRNA 155)
- E2F3 (E2F transcription factor 3)
- MIR22 (microRNA 22)
- MIR20A (microRNA 20a)
- LIMK1 (LIM domain kinase 1)
- PRKG1 (protein kinase cGMP-dependent 1)
- QKI (QKI, KH domain containing RNA binding)
- MIR106A (microRNA 106a)
- MIR92A1 (microRNA 92a-1)
- MIR221 (microRNA 221)
- EPAS1 (endothelial PAS domain protein 1)
- FAS (Fas cell surface death receptor)
- MIR17 (microRNA 17)
- HIF1A (hypoxia inducible factor 1 subunit alpha)
- MIR19B2 (microRNA 19b-2)
- MIR106B (microRNA 106b)
- MIR223 (microRNA 223)
- GJA1 (gap junction protein alpha 1)
- TNKS2 (tankyrase 2)
